GO term: PTW/PP1 phosphatase complex
Species: Candidozyma auris
Database: Gene Ontology annotations
Description: A protein serine/threonine phosphatase complex that contains a catalytic subunit (PPP1CA, PPP1CB or PPP1CC) and the regulatory subunits PPP1R10 (PNUTS), TOX4 and WDR82, and plays a role in the control of chromatin structure and cell cycle progression during the transition from mitosis into interphase.
Identifier: GO:0072357
Parent terms: is a protein phosphatase type 1 complex
Aspect: cellular component
Evidence codes: IEA electronic annotation

Genes annotated directly (2):
- B9J08_003626: part of, IEA
- GLC7 (type 1 serine/threonine-protein phosphatase catalytic subunit GLC7): part of, IEA
